SUFU
Homo sapiens, miEAA, miRTarBase mature

microRNAs (12):
- hsa-miR-181a-2-3p
- hsa-miR-214-3p
- hsa-miR-378a-3p
- hsa-miR-378a-5p
- hsa-miR-3914
- hsa-miR-4252
- hsa-miR-6719-3p
- hsa-miR-6788-3p
- hsa-miR-6840-3p
- hsa-miR-873-5p
- hsa-miR-888-3p
- hsa-miR-93-3p
